microRNA set: chromatin binding
Species: Mus musculus
Database: miEAA, miRPathDB GO Molecular function mature

microRNAs (5):
- mmu-miR-1932
- mmu-miR-135a-5p
- mmu-miR-135b-5p
- mmu-miR-450a-5p
- mmu-miR-2861
